Organism: Homo sapiens
Source: Human Protein Atlas

Genes (31):
- TTLL5 (tubulin tyrosine ligase like 5)
- PCYT1A (phosphate cytidylyltransferase 1A, choline)
- DRAM2 (DNA damage regulated autophagy modulator 2)
- TLCD3B (TLC domain containing 3B)
- CDHR1 (cadherin related family member 1)
- UNC119 (unc-119 lipid binding chaperone)
- CACNA1F (calcium voltage-gated channel subunit alpha1 F)
- ABCA4 (ATP binding cassette subfamily A member 4)
- ADAM9 (ADAM metallopeptidase domain 9)
- GUCY2D (guanylate cyclase 2D, retinal)
- CNNM4 (cyclin and CBS domain divalent metal cation transport mediator 4)
- GUCA1ANB-GUCA1A (GUCA1ANB-GUCA1A readthrough)
- RAB28 (RAB28, member RAS oncogene family)
- PROM1 (prominin 1)
- CEP250 (centrosomal protein 250)
- RIMS1 (regulating synaptic membrane exocytosis 1)
- ALMS1 (ALMS1 centrosome and basal body associated protein)
- CRX
- POC1B (POC1 centriolar protein B)
- SEMA4A (semaphorin 4A)
- PITPNM3 (PITPNM family member 3)
- PCARE (photoreceptor cilium actin regulator)
- RPGRIP1 (RPGR interacting protein 1)
- RAX2 (retina and anterior neural fold homeobox 2)
- PRPH2 (peripherin 2)
- CFAP418 (cilia and flagella associated protein 418)
- PPP2R3C (protein phosphatase 2 regulatory subunit B''gamma)
- KCNV2 (potassium voltage-gated channel modifier subfamily V member 2)
- GUCA1A (guanylate cyclase activator 1A)
- CEP78 (centrosomal protein 78)
- RPGR (retinitis pigmentosa GTPase regulator)

Gene class: Cone-rod dystrophy
